protein modification by small protein conjugation
Xenopus laevis, Gene Ontology annotations

A protein modification process in which one or more groups of a small protein, such as ubiquitin or a ubiquitin-like protein, are covalently attached to a target protein.

Identifier: GO:0032446
Parent terms: is a protein modification by small protein conjugation or removal
Child terms with annotated genes: protein ubiquitination (361); protein sumoylation (14); protein urmylation (3); protein neddylation (6); protein ufmylation (5)
Aspect: biological process
Further genes annotated only to more specific terms: 387
Evidence codes: IEA electronic annotation

Genes annotated directly (2):
- uba3.L (ubiquitin like modifier activating enzyme 3 L homeolog): acts upstream of or within, IEA
- uba3.S (ubiquitin like modifier activating enzyme 3 S homeolog): acts upstream of or within, IEA
